Organism: Homo sapiens
Source: miEAA, MNDR precursor

microRNAs (33):
hsa-let-7b, hsa-mir-130a, hsa-mir-132, hsa-mir-134, hsa-mir-146b, hsa-mir-148a, hsa-mir-148b, hsa-mir-154, hsa-mir-155, hsa-mir-197, hsa-mir-199b, hsa-mir-21, hsa-mir-210, hsa-mir-214, hsa-mir-221, hsa-mir-222, hsa-mir-223, hsa-mir-299, hsa-mir-30a, hsa-mir-335, hsa-mir-34a, hsa-mir-362, hsa-mir-379, hsa-mir-381, hsa-mir-382,
hsa-mir-432, hsa-mir-452, hsa-mir-487b, hsa-mir-493, hsa-mir-495, hsa-mir-501, hsa-mir-518a-2, hsa-mir-99b

microRNA set: Limb-girdle muscular dystrophies types 2A
